Organism: Homo sapiens
Source: Enrichr library GO Biological Process 2026
Set type: genes annotated to a Gene Ontology biological process
Resource: http://www.geneontology.org/

Genes (21):
- UGT1A1 (UDP glucuronosyltransferase family 1 member A1)
- EPHX2 (epoxide hydrolase 2)
- NR5A1 (nuclear receptor subfamily 5 group A member 1)
- NR1H4 (nuclear receptor subfamily 1 group H member 4)
- UGT1A8 (UDP glucuronosyltransferase family 1 member A8)
- ACADVL (acyl-CoA dehydrogenase very long chain)
- STAR (steroidogenic acute regulatory protein)
- ASAH1 (N-acylsphingosine amidohydrolase 1)
- APOE (apolipoprotein E)
- ABCA2 (ATP binding cassette subfamily A member 2)
- GNB3 (G protein subunit beta 3)
- RORC (RAR related orphan receptor C)
- SCP2 (sterol carrier protein 2)
- FMO5 (flavin containing dimethylaniline monoxygenase 5)
- STUB1 (STIP1 homology and U-box containing protein 1)
- TTC39B (tetratricopeptide repeat domain 39B)
- ABCG1 (ATP binding cassette subfamily G member 1)
- DGKQ (diacylglycerol kinase theta)
- ACADL (acyl-CoA dehydrogenase long chain)
- RORA (RAR related orphan receptor A)
- ARV1 (ARV1 fatty acid homeostasis modulator)

Gene list: Regulation of Steroid Metabolic Process (GO:0019218)
